Set: Leukemia, Large Granular Lymphocytic
Species: Homo sapiens
Database: Enrichr library DisGeNET
Set type: genes associated with a disease
Resource: https://www.disgenet.org

Genes (60):
- AKT1 (AKT serine/threonine kinase 1)
- B3GAT1 (beta-1,3-glucuronyltransferase 1)
- CCL4 (C-C motif chemokine ligand 4)
- CCL5 (C-C motif chemokine ligand 5)
- CCR5 (C-C motif chemokine receptor 5)
- CDKN2A (cyclin dependent kinase inhibitor 2A)
- CNTN2 (contactin 2)
- CSF3 (colony stimulating factor 3)
- CUX1 (cut like homeobox 1)
- CXCR4 (C-X-C motif chemokine receptor 4)
- ERG (ETS transcription factor ERG)
- FAS (Fas cell surface death receptor)
- FASLG (Fas ligand)
- FCGR3A (Fc gamma receptor IIIa)
- FCGR3B (Fc gamma receptor IIIb)
- FGF2 (fibroblast growth factor 2)
- FOS (Fos proto-oncogene, AP-1 transcription factor subunit)
- FSCN1 (fascin actin-bundling protein 1)
- GEM (GTP binding protein overexpressed in skeletal muscle)
- GZMM (granzyme M)
- H3P44 (H3 histone pseudogene 44)
- HCLS1 (hematopoietic cell-specific Lyn substrate 1)
- HCST (hematopoietic cell signal transducer)
- IFNG (interferon gamma)
- IL15 (interleukin 15)
- IL18 (interleukin 18)
- IL2 (interleukin 2)
- IL2RA (interleukin 2 receptor subunit alpha)
- IL2RB (interleukin 2 receptor subunit beta)
- KHSRP (KH-type splicing regulatory protein)
- KIR2DL3 (killer cell immunoglobulin like receptor, two Ig domains and long cytoplasmic tail 3)
- KIR3DL1 (killer cell immunoglobulin like receptor, three Ig domains and long cytoplasmic tail 1)
- KIR3DS1 (killer cell immunoglobulin like receptor, three Ig domains and short cytoplasmic tail 1)
- KLRC4-KLRK1 (KLRC4-KLRK1 readthrough)
- KLRK1 (killer cell lectin like receptor K1)
- MICA (MHC class I polypeptide-related sequence A)
- MIR29B1 (microRNA 29b-1)
- MIR29B2 (microRNA 29b-2)
- MPP1 (MAGUK p55 scaffold protein 1)
- NCAM1 (neural cell adhesion molecule 1)
- P4HB (prolyl 4-hydroxylase subunit beta)
- PIK3R3 (phosphoinositide-3-kinase regulatory subunit 3)
- POLG2 (DNA polymerase gamma 2, accessory subunit)
- PSIP1 (PC4 and SRSF1 interacting protein 1)
- PSMD12 (proteasome 26S subunit, non-ATPase 12)
- SIGLEC7 (sialic acid binding Ig like lectin 7)
- SOAT1 (sterol O-acyltransferase 1)
- SPHK1 (sphingosine kinase 1)
- STAT3 (signal transducer and activator of transcription 3)
- STAT5A (signal transducer and activator of transcription 5A)
- STAT5B (signal transducer and activator of transcription 5B)
- TBX21 (T-box transcription factor 21)
- TNF (tumor necrosis factor)
- TNFRSF1A (TNF receptor superfamily member 1A)
- TNFRSF1B (TNF receptor superfamily member 1B)
- TP53 (tumor protein p53)
- TRBV20OR9-2 (T cell receptor beta variable 20/OR9-2 (non-functional))
- TRG (T cell receptor gamma locus)
- TSC22D1 (TSC22 domain family member 1)
- TYROBP (transmembrane immune signaling adaptor TYROBP)
